Organism: Homo sapiens
Source: Harmonizome dataset Reactome Pathways 2014
Set type: pathway

Genes (16):
CBL, FYN, GRB2, KIT, KITLG, LCK, LYN, PRKCA, PTPN6, SH2B2, SH2B3, SOCS1, SOCS6, SOS1, SRC, YES1

Gene list: Regulation of KIT signaling
Link: http://www.reactome.org/PathwayBrowser/#/R-HSA-1433559
